# Holt-Oram syndrome

Organism: Caenorhabditis elegans
Source: Alliance of Genome Resources disease annotations
Evidence codes: IEA electronic annotation

A syndrome characterized by congenital anomalies located in heart and located in upper limb.

Associated genes (3):
- tbx-37 (T-box protein 37): implicated via orthology, IEA based on Tbx5 (Mmu)
- sem-4 (Spalt-like protein sem-4): implicated via orthology, IEA based on SALL4 (Hsa)
- tbx-38 (T-box protein 38): implicated via orthology, IEA based on Tbx5 (Mmu)

Identifier: DOID:0060468
Synonyms: atriodigital dysplasia; Atrio-Digital Syndrome; Cardiac-Limb Syndrome; Cervico-Oculo-Acoustic Syndrome; CervicoOculoAcoustic Syndrome; Heart-hand syndrome
Parent terms: is a autosomal dominant disease; is a congenital heart disease; is a atrial heart septal defect; is a syndrome; is a Congenital Upper Extremity Deformities; is a Multiple Abnormalities; is a Lower Extremity Deformities, Congenital
